Compound: PD228644
Species: Homo sapiens
Database: Probes & Drugs

Targets (5):
- ALDH1A1 (aldehyde dehydrogenase 1 family member A1): biochemical pActivity 4.4
- HPGD (15-hydroxyprostaglandin dehydrogenase): biochemical pActivity 4.45
- HTT (huntingtin): biochemical pActivity 4.95
- MAPT (microtubule associated protein tau): biochemical pActivity 4.5
- TGR: biochemical pActivity 4.55
